# chloroplast (GO:0009507)

Organism: Arabidopsis thaliana
Source: miEAA, GO Annotations indirect mature

microRNAs (9):
ath-miR163, ath-miR398a-3p, ath-miR398b-3p, ath-miR400, ath-miR398c-3p, ath-miR837-3p, ath-miR1888a, ath-miR172b-3p, ath-miR408-3p
